Organism: Homo sapiens
Source: miEAA, NPInter precursor

microRNAs (4):
- hsa-mir-29c
- hsa-mir-448
- hsa-mir-32
- hsa-mir-181d

microRNA set: USP3-AS1
